Organism: Homo sapiens
Source: ChEA3 tissue library, lymphatic
Content: genes co-expressed with the factor in samples of this tissue

Co-expressed genes (300):
ZNG1E, SPATA4, TNFSF13B, KCNJ2, PRRG3, SLC25A48, ZNF688, RP11-154D6.2, MAFF, WIPF3, HMGN1P14, NEK8, NCALD, RGS16, RP11-694O4.1, RP11-24B13.2, MIXL1, AC006509.7, BTBD9, LCMT2, SENP5, GREM1, RPS6KA6, MYOG, KCNJ15,
MARCHF6, USP8, LIN52, GBP1P1, SHOX, APOBEC3D, TRIM13, MAST4, HS3ST1, ZNF302, GTF2H5, LIPH, MLLT3, CD47, SLC60A2P1, LRTM1, GTF2IP13, ST8SIA1, LYPD4, CCDC170, CFAP251, RHOXF2B, VLDLR, UBE2N, NOG,
FAM107A, NEUROD2, NTNG1, MARVELD2, CACNA1A, AC000367.1, HSPA4, KLLN, BTBD7P1, RP11-113I24.1, MYADML, SENP7, BROX, HNF4A, VRK3, RP11-38O23.4, SINHCAFP3, YIPF4, PLEKHA3, LRRC4C, NABP1, TTPAL, FGF23, CSTF1, PAN3,
KCNJ3, AMFR, B3GNT7, BTN3A2, RP11-1109M24.13, OR7M1P, LEKR1, HTATSF1P1, CTD-2290C23.1, SCIN, PPM1N, ARIH1, CARMIL1, MTCYBP3, ENPP1, RP3-497J21.1, NR6A1, RPL7AP60, RP11-217O12.1, CRB1, RPL23AP46, TTLL10, SCYL3, PLEKHN1, RP11-624D20.1,
SLITRK2, RAB11FIP1, AC107982.4, PIGY, RASGEF1B, DLX6, SPINK2, ELAPOR1, RP11-556O9.4, AXL, MTMR8, TTC17, AC104978.1, RP3-499B10.3, HEPACAM, ZBTB8OSP2, STAC, XCL2, CEP43, CD200R1, RP1-309K20.6, RPS3AP46, L34079.2, RP1-209B5.2, AC005336.5,
AC107983.4, IPCEF1, TRGV9, GNGT1, SLC61A1, PPIAP7, SRGAP3, CALHM2, SNRPGP2, RP11-2H8.4, MTND2P8, RP11-396M11.1, GAPDHP28, IL23R, EEF1DP3, RP11-232D9.1, MTND5P2, RP5-1163L11.2, RPL17P49, AC010412.1, AC022405.1, TSPAN32, RTKN2, RARG, RP11-40H20.5,
RP5-1009N12.1, TSPYL4, RP11-266L9.4, ARHGAP15, RAB12, RP11-209A2.1, CFL1P4, GALNTL5, RP11-271K11.5, USP41P, IFITM2, TNFSF11, PRH1, TBR1, IFNL1, RP11-15B24.5, RPL37AP1, TRBVB, LIF, CTC-273B12.7, AC006033.22, CATSPER1, CEP83, RPL7P49, XCL1,
RP3-522P13.1, ZNG1C, TADA1, RP11-972K6.1, RP11-262M14.2, GMFB, FAM120B, TTC28, TRDC, WBP1LP1, ZNF725P, LST1, IL1R1, ZNF81, TMEM106B, RNF168, UBTFL11, RPL5P13, TIAM1, IFITM1, TUBGCP4, MTND6P18, NECAP1P2, AL513412.1, ZBTB8OSP1,
TRGC1, RP13-228J13.5, LMOD3, EFHC2, CTD-2576D5.3, CYP24A1, ANKDD1B, RP11-76H14.2, RP5-988G15.1, TIMM50, RP11-167N4.4, HSP90AB4P, RP3-323K23.3, PTGDR, B3GAT2, HAUS6P1, RPL15P3, PIGUP1, ZFP36L1, MTCO3P13, RP11-538P18.1, ZC2HC1C, AC055733.1, RP11-640B6.1, EMBP1,
EMP3, SF3A3P2, GIT2, AC021016.7, RP11-90H3.1, RP11-627K11.1, AC073610.5, IL4I1, AC010677.5, CD300LF, TDRKH, FNTAP2, TMEM229B, CTD-3074O7.11, ZNF121, BCAS2P2, OSTCP5, BCAS1, RP11-382A20.1, CTC-512J14.5, RP11-330L19.1, EEF1A1P3, CTD-2275D10.2, CARD9, KCNIP4,
RPS27P14, FXYD5, ATP5F1EP2, NDUFAF4P4, RAPGEF6, ACTG1P23, RP11-863K10.4, PAX7, RP11-420H19.3, BCDIN3D, ECEL1P1, LRRFIP1, FAM124A, AL358852.1, RP11-190C22.1, CTD-2583A14.9, AHI1, RPL31P33, OR7E125P, KRT8P50, SMAP1, RPS12P20, ZBTB16, KRT86, PIGM,
VWA5A, IL27RA, RPL5P14, NDUFAF4P1, AC002310.13, TBC1D31, EXPH5, TMOD4, TAF13P2, TNFSF14, RP11-156F23.2, MTND4P14, TLDC2, CTB-75G16.1, NCAPGP2, KLRF2, PPP1R9A, ACTG1P16, SCML4, RPS23P8, MTND5P13, MTHFD2P1, GALC, EEF1A1P32, PDE6G

Transcription factor: HIF3A (hypoxia inducible factor 3 subunit alpha)
